Organism: Rattus norvegicus
Source: MSigDB C2, Enrichment Map gene sets
Note: members projected from human orthologs

Genes (12):
Mapk8 Fos Tnfsf11 Traf6 Eif2ak2 Irf9 Rela Nfkb1 Tnfrsf11a Fosl1 Ifnb1 Ifnar1

Pathway: BIOCARTA_RANKL_PATHWAY
